Organism: Homo sapiens
Source: Harmonizome
Sets of proteins participating in pathways from Reactome, updated for 2024

Hydrolysis of LPE: GPCPD1, PLA2G4C
Conjugation of benzoate with glycine: ACSM1, ACSM2B, GLYAT, GLYATL1, GLYATL2, GLYATL3
Diseases of Telomere Maintenance: ATRX, DAXX
Electric Transmission Across Gap Junctions: GJA10, GJC1, GJD2, PANX1, PANX2
Activation of caspases through apoptosome-mediated cleavage: APAF1, CASP3, CASP7, CASP9, CYCS, XIAP
Suppression of autophagy: DUSP16, RAB7A
LTC4-CYSLTR mediated IL4 production: CYSLTR1, CYSLTR2, DPEP1, DPEP2, GGT1, GGT5
Regulation of HMOX1 expression and activity: BACH1, HM13, HMOX1, MAFK, NFE2L2
Interactions of Tat with host cellular proteins: CCNT1, CDK9
NFE2L2 regulating TCA cycle genes: IDH1, ME1, NFE2L2
Scavenging by Class H Receptors: APOB, SPARC, STAB1, STAB2
Activation of BIM and translocation to mitochondria: BCL2L11, DYNLL1, MAPK8
Impaired BRCA2 translocation to the nucleus: BRCA2, SEM1
SLC15A4:TASL-dependent IRF5 activation: CHUK, IKBKB, IKBKG, IRF5, SLC15A4, TASL
Acrosome Reaction and Sperm:Oocyte Membrane Binding: ACR, CD9, IZUMO1, IZUMO2, IZUMO3, IZUMO4
Metabolism of vitamin K: UBIAD1, VKORC1, VKORC1L1
Vitamin B6 activation to pyridoxal phosphate: AOX1, PDXK, PNPO
Signaling by FGFR2 fusions: FGFR2
PLC-gamma1 signalling: NGF, NTRK1, PLCG1
RAS GTPase cycle mutants: HRAS, KRAS, NRAS
CLEC7A/inflammasome pathway: CASP8, IL1B, MALT1, NFKB1, PYCARD, RELA
DSCAM interactions: DCC, DSCAM, DSCAML1, NTN1
OGDH complex synthesizes succinyl-CoA from 2-OG: DLD, DLST, KGD4, OGDH
Pyrophosphate hydrolysis: LHPP, PPA1, PPA2
MPS IIIB - Sanfilippo syndrome B: NAGLU
NTF3 activates NTRK3 signaling: NTF3, NTRK3
Ceramide signalling: NGF, NGFR, SMPD2
TICAM1 deficiency - HSE: TICAM1, TLR3
Sunitinib-resistant KIT mutants: KIT
PDH complex synthesizes acetyl-CoA from PYR: DLAT, DLD, PDHA1, PDHA2, PDHB, PDHX

Collection: Reactome Pathways 2024
